Organism: Homo sapiens
Source: Harmonizome dataset COMPARTMENTS Curated Protein Localization Evidence Scores
Set type: cellular component
Association: protein-cellular component associations by integrating evidence from manual literature curation
Measurement: association by literature curation

Genes (160):
HYOU1, FOXRED2, FLT3, RNASET2, OS9, DNAJC10, TOR2A, HRC, RCN1, RCN2, SERPINH1, PDIA5, PDIA4, SLC27A2, ERP29, P4HA1, P4HA2, COLGALT1, EDEM2, CLN6, HSP90B1, H6PD, TOR1B, CALR, POGLUT1,
TOR3A, TOR1A, PPIB, ERLEC1, SELENOF, ERP44, GANAB, MBTPS1, APOA4, APOA2, MINPP1, GHRL, COL16A1, COL8A1, COL8A2, F7, COL26A1, GPX7, ARSL, ARSF, ARSA, ARSB, ARSG, ARSJ, ASPH,
ARSD, INS, ARSI, MTTP, COL4A3, COL10A1, GPX8, COL11A2P1, COL1A1, GAS6, COL6A3, COL23A1, COL13A1, HSPA5, GCG, PROZ, PROC, COL3A1, FMO1, DNAJC3, COL19A1, COLGALT2, WNT3A, PDIA3, GIP,
GPR162, P3H1, COL20A1, COL7A1, COL4A6, COL4A5, COL4A4, COL4A2, COL4A1, PLAUR, COL24A1, CRTAP, COL6A1, COL6A2, COL17A1, WNT7A, WNT7B, COL21A1, PRKCSH, COL18A1, B2M, F10, CNPY3, APOB, COL28A1,
COL11A1, COL1A2, NTF4, COL9A1, MYDGF, COL14A1, STS, FKBP14, WNT3, WNT1, WNT6, WNT4, CASQ1, COL27A1, ERO1A, PDGFC, COL9A2, COL9A3, COL11A2, CANX, COL22A1, ERAP2, TXNDC16, COL2A1, ARSH,
ARSK, UGGT2, UGGT1, P4HB, SUMF2, SUMF1, COL15A1, F2, F9, TRDN, DNAJB11, P3H2, COL25A1, APOA1, PDGFB, PDGFA, PDGFD, COL5A1, COL5A3, COL12A1, COL5A2, ERAP1, WNT5B, WNT5A, POGLUT2,
BCHE, ACHE, CASQ2, RDH5, LRPAP1, PTPRN2, CD4, GBF1, RESP18, EDEM3

Set: endoplasmic reticulum lumen
The volume enclosed by the membranes of the endoplasmic reticulum. (Gene Ontology, GO_0005788)
